decreased rDNA spacer replication fork barrier binding
Schizosaccharomyces pombe, PomBase single-locus phenotype annotations

A molecular function phenotype in which occurrence of DNA binding at an rDNA spacer replication fork barrier by a gene product is decreased, when a gene or the bound DNA sequence is mutated. The affected gene product may be encoded by the mutated gene, or by a different gene.

Identifier: FYPO:0007203
Synonyms: decreased DNA binding at rDNA spacer replication fork barrier; reduced rDNA spacer replication fork barrier binding
Parent terms: is a decreased DNA binding

Genes whose perturbation gives this phenotype (1):
- reb1 (RNA polymerase I transcription termination factor/ RNA polymerase II transcription factor Reb1): reb1-146-364 (partial_amino_acid_deletion, Not assayed or wild type, gel electrophoresis) PMID:18794373
